# Thiamine Diphosphate

Organism: Homo sapiens
Source: Enrichr library Metabolomics Workbench Metabolites 2022
Set type: enzymes and proteins linked to a metabolite
Resource: https://www.metabolomicsworkbench.org/

Genes (10):
AK2, AK5, BCKDHA, BCKDHB, NTPCR, OGDH, PDHA1, PDHB, THTPA, TPK1
